TG(20:1(11Z)/18:4(6Z,9Z,12Z,15Z)/20:2n6)
Homo sapiens, Harmonizome dataset HMDB Metabolites of Enzymes

Link: http://www.hmdb.ca/metabolites/HMDB50762
Set type: metabolite
Association: protein-metabolite associations by manual literature curation
Measurement: association by literature curation

Genes (34):
- APOA1 (apolipoprotein A1)
- APOA4 (apolipoprotein A4)
- APOA5 (apolipoprotein A5)
- APOB (apolipoprotein B)
- APOC3 (apolipoprotein C3)
- APOE (apolipoprotein E)
- CD36 (CD36 molecule (CD36 blood group))
- CEL (carboxyl ester lipase)
- CES1 (carboxylesterase 1)
- CETP (cholesteryl ester transfer protein)
- CPT1A (carnitine palmitoyltransferase 1A)
- CPT1B (carnitine palmitoyltransferase 1B)
- CPT2 (carnitine palmitoyltransferase 2)
- DGAT1 (diacylglycerol O-acyltransferase 1)
- DGAT2 (diacylglycerol O-acyltransferase 2)
- LIPA (lipase A, lysosomal acid type)
- LIPC (lipase C, hepatic type)
- LIPE (lipase E, hormone sensitive type)
- LIPF (lipase F, gastric type)
- LIPG (lipase G, endothelial type)
- LPL (lipoprotein lipase)
- MGLL (monoglyceride lipase)
- MOGAT1 (monoacylglycerol O-acyltransferase 1)
- MOGAT2 (monoacylglycerol O-acyltransferase 2)
- MOGAT3 (monoacylglycerol O-acyltransferase 3)
- MTTP (microsomal triglyceride transfer protein)
- P4HB (prolyl 4-hydroxylase subunit beta)
- PLB1 (phospholipase B1)
- PNLIP (pancreatic lipase)
- PNLIPRP1 (pancreatic lipase related protein 1)
- PNLIPRP2 (pancreatic lipase related protein 2 (gene/pseudogene))
- PNPLA3 (patatin like domain 3, 1-acylglycerol-3-phosphate O-acyltransferase)
- PNPLA4 (patatin like domain 4, phospholipase and triacylglycerol lipase)
- SLC27A1 (solute carrier family 27 member 1)
